thymidine phosphorylase activity (GO:0009032)
Mus musculus, miEAA, GO Annotations indirect mature

microRNAs (1):
mmu-miR-124-3p
